Disease: mitochondrial complex I deficiency, nuclear type 17
Species: Homo sapiens
Database: GenCC gene-disease validity submissions
Identifier: MONDO:0032622

Genes (1):
- NDUFAF6 (NADH:ubiquinone oxidoreductase complex assembly factor 6): moderate (autosomal recessive, Ambry Genetics); strong (autosomal recessive, PanelApp Australia) PMID:30642748
